Organism: Homo sapiens
Source: Gene Ontology annotations
Aspect: molecular function
Evidence codes: EXP inferred from experiment; IBA biological aspect of ancestor; IEA electronic annotation; IMP mutant phenotype

Genes annotated directly (3):
- TRUB1: enables, IMP PMID:33023933; IEA
- TRUB2: enables, IMP PMID:33023933; IEA
- PUS10: enables, EXP PMID:31819270; IMP PMID:33023933; IEA; IBA

GO term: tRNA pseudouridine(55) synthase activity
Catalysis of the reaction: uridine(55) in tRNA = pseudouridine(55) in tRNA.
Identifier: GO:0160148
Parent terms: is a tRNA pseudouridine synthase activity
